Organism: Homo sapiens
Source: ChEA3, ARCHS4 co-expression library
Content: the 300 genes whose expression follows the factor's most closely across public RNA-seq samples

Co-expressed genes (300):
OR6C74, GLB1L2, PPP1R10P1, OR1B1, OR9I1, NPBWR1, OR2T7, PIGQP1, GAPDHS, H2AC11, USF2, CLDN25, KRT8P50, FEM1AP3, OR4C50P, OVOL2, OR10AB1P, PAX3, GJA8, HOXD13, CNGA2, QTRT1, OR7G3, SFTPA3P, OR4S2,
FAM27E3, SLCO3A1, OR7G15P, ZNF788P, KCNJ18, MROH2B, GAPDHP34, MAGEB6B, PNPT1, PPP3R2, OTOP3, TBC1D21, HES4, CCDC140, USP17L23, RPS8, NAB2, ISL2, IGKV3OR2-5, ZWILCH, OR11H4, SAMD11, MRPS12, PRSS50, KIRREL2,
NDFIP1P1, OR2S1P, OR2S2, CA15P2, HOXA11, RPS10, HMX1, CHCHD10, HOXC4, FOXK2, GGT7, KCND3, RPS3AP42, RPL36A, RPL27, ZNF703, OR1Q1, C1QL4, CTU1, PRMT7, MAZ, IRS4, RPS4X, RPL7A, RPS15,
SRM, CDKN2A, RPS2, SLC9A3P2, RPS17, MRPL12, OR52Z1, RPSAP15, RPS28P7, SNRPA, NT5C3B, BOLA2B, PDCD5, SENP3, DNPH1, KCNC1, FAM90A23, OR10J1, OR4C2P, CCT5P2, CAD, NKX2-5, OR10J8P, MT1JP, AJAP1,
NAA10, RNF157, OR10G6, CRHR1, KLHL15, PUSL1, EPHA8, DDX54, CDT1, MTA1, RPL18, SMO, FOXC1, MTND6P1, ZMYND19, CFAP65, FGFR1OP2P1, HOXD11, KLF16, SHPK, RPL4, RPS15AP7, BOC, HOXD10, RAC3,
TBX1, RBM42, COX6CP11, UBA2, CLPP, PIGPP2, HES5, RPS7, CKB, AQP7P5, H2AX, IFNWP2, LRP3, OR13C7, GAL, MIX23P2, CENPV, ZNF503, B4GALT2, ATAD3A, GTF2H4, OR5AP1P, RHBDL3, ZACN, CDC25A,
LBX1, PIN4, GADD45GIP1, POP7, LRFN1, C1QBP, PAGR1, PHB2, NACAP8, OR2F1, RPS21, TRIP13, RPS19, RANBP1, TMPPE, NACA, RPL36, MAGEB16, E2F1, MYBL2, NABP2, ELP5, MRPS24, PSENEN, SMG5,
AURKAIP1, RPL23, OR4D1, NME2, IGHV1OR15-9, TACR1, CEP72, PARP1, MIPEPP2, CBL, DHFR, CCT3, NDUFS8, RPS12, NHLH1, ZNF598, RNF40, MRPL23, RACK1, NELFB, SF3B5, ZNF3, RPRML, MZT2B, WDR5,
ANKRD13B, OR51H1, RNF126, TRIM80P, HOXA5, RPL37A, P2RY11, CD2BP2, THOP1, ZNF711, HSPBP1, TMEM132E, HOXB9, SNRPD3, TRIM28, EN2, CSNK1E, TRIP6, ALYREF, ZNF324B, OR5L1, MYBBP1A, HNRNPAB, PA2G4, UBE2S,
PRPF19, RPL36AP13, CCT7, MNX1, RRP1B, RPL6, PIGL, IGLJCOR18, PKN3, RPL32, NDUFB10, POLD2, TLX3, ATF4, SAP18P2, PSMD8, OR7A3P, NCLN, RPL7AP33, KRT125P, RRP1, RPSAP73, ZNF366, SAC3D1, PSMG1,
IGHV3-79, UBE2M, FAU, RPSA, EEF2, MZT2A, HEY1, MRPS2, TOMM20, GOLGA2P7, TIMM13, TRAP1, NLE1, SMARCD1, SNRPF, PWP2, MCM7, CENPW, ELOCP18, HOXA9, ZNF768, CDK16, DHX30, DEFB118, WDR18,
HOXB6, KXD1, RPS12P27, MRPS34, TSR1, PRSS58, H2AC25, RPL38, TTLL12, SMC1A, PDCD2, CTPS1, SSRP1, RASL10B, KCNQ4, HSPA8P17, OR4D7P, PLPPR3, DCXR, TMEM121, EMC3-AS1, CHAF1A, MARCKSL1, CLN6, FAM171A2

Transcription factor: PRDM13 (PR/SET domain 13)
